Gene list: PMC8519939-41525 2021 248 MOESM5 ESM.xlsx-ERBB2 UP V1 UP-Ensemble Gene ID ERBB2
Species: Homo sapiens
Database: Enrichr library Rummagene kinases
Study: PMC8519939
Set type: gene sets mined from supplementary tables of open-access papers
Resource: https://rummagene.com/

Genes (199):
PAPSS2, THEM6, APOBEC3H, DNAJC4, TPK1, MSX2, LIMCH1, SCCPDH, RPRM, ZNF467, GABBR2, ITGB6, APH1B, RAB5C, DUSP6, CHST11, ULBP1, PLEKHB1, ATXN1, CAPN5, SERHL2, ST6GALNAC2, NIBAN1, HSD17B11, LOXL1,
HSPA2, HEY1, KCNN4, APOBEC3B, PSG7, MYO1D, CAMK2N1, AKR1B10, SH3GLB2, CRLF1, TNFRSF11B, SGPP1, SLC12A2, VTCN1, CAPN2, CEACAM7, GUCY1B1, EPHX1, BACE2, PLPP1, VIPR1, MALL, PTMS, FAM174B, FMO5,
TSPAN1, CADPS2, PSG8, GRAMD2B, PSG3, CXCR4, PTPRE, MAPRE3, EGLN3, TENT5C, PARM1, PSG1, PNRC1, PTGER4, NNT, MPZL2, VASP, FADS2, TTC9, METRN, PCSK1N, P4HA2, DAB2, RFTN1, SDCBP,
ABCC3, PRPS1, ZNF365, MPI, ULBP2, HOXB7, DRAM1, SAT1, EDN1, KRT81, PGPEP1, SPTBN2, NPC2, BCL3, OPN3, CXADR, MIA3, ENO2, PCDH1, SLC2A10, TBC1D8, EPAS1, UROS, EPB41L4A, PLPP2,
SERHL, DUSP4, TCEA2, PSG4, SERPINA1, ANXA6, NOTCH3, MVD, ANGPTL4, ITGB4, SEPTIN10, CAST, CSGALNACT1, SCAMP4, PDE4B, GBF1, NME4, CEACAM6, PTPRU, NDRG1, KIAA0513, MAOA, ACHE, KMO, GALNT12,
WIPI1, GDPD3, CYP1B1, CNOT8, DBNDD2, KRT7, DHRS7B, GNAI2, LRP5, AQP3, CEACAM1, DOCK10, PACS1, LAMB2, GDF15, RRAGD, PSG9, VWA1, PCDH8, BCL6, TNNT1, CSTA, MXRA7, IL1R1, CA8,
APOBEC3F, VEGFB, BNIP3L, ANKMY2, BMPR1B, GUCY1A1, SOX9, GAMT, ABCG1, CEMIP, PPP1R3C, FGF13, LMO3, S100A6, SLC6A6, APLP1, KCNMA1, PDE4D, TNFRSF21, MUC1, ST8SIA4, PTOV1, BCAM, APOBEC3D, ASPH,
PACSIN3, APOBEC3G, SLC9A6, ALDOC, CYP1A1, UPK1A, ETV5, CDS2, UPK3B, AKR1B15, ARNT2, ATP6V0A4, MGAT4A, B3GALT4, FGFR4, ULBP3, ALDH4A1, SPAG4, UPK2, NHERF2, PSG6, CLMN, CEACAM5, CREB3L2
